microRNA set: regulation of insulin receptor signaling pathway
Species: Homo sapiens
Database: miEAA, miRPathDB GO Biological process mature

microRNAs (9):
- hsa-miR-200c-3p
- hsa-miR-497-5p
- hsa-miR-126-3p
- hsa-miR-195-5p
- hsa-miR-877-5p
- hsa-miR-6838-5p
- hsa-miR-15b-5p
- hsa-miR-424-5p
- hsa-miR-138-5p
